# Entpd5

Organism: Mus musculus
Source: miEAA, miRTarBase mature

microRNAs (7):
- mmu-miR-139-5p
- mmu-miR-15a-5p
- mmu-miR-3082-5p
- mmu-miR-362-5p
- mmu-miR-5135
- mmu-miR-758-3p
- mmu-miR-7b-5p
